Organism: Mus musculus
Source: MSigDB 2026.2.Mm, BioCarta pathways

Members (16):
Tbx2 Pik3ca Polr1b Pik3r1 Trp53 Myc Rb1 Polr1c Polr1a Abl1 Pik3cg E2f1 Twist1 Mdm2 Polr1d Cdkn2a

Gene set: BIOCARTA_ARF_PATHWAY
Tumor Suppressor Arf Inhibits Ribosomal Biogenesis. Cyclin-dependent kinase inhibitor-2A (CDKN2A) goes by the colloquial designation p16, which is sometimes referred to as p16(INK4). The alpha transcript of CDKN2A has been shown to encode p16(INK4a), a recognized tumor suppressor that induces a G1 cell cycle arrest by inhibiting the phosphorylation of the RB protein by the cyclin-dependent kinases CDK4 and CDK6. The beta transcript of CDKN2A encodes p14(ARF). The predicted 132-amino acid p14(ARF) is shorter than the corresponding mouse protein, p19(ARF), and the 2 proteins share only 50% identity. However, both proteins have the ability to elicit a p53 response, manifest in the increased expression of both CDKN1A and MDM2, and resulting in a distinctive cell cycle arrest in both the G1 and G2/M phases. Two unrelated proteins encoded by the INK4A-ARF locus function in tumor suppression. ARF binds to MDM2 and promotes the rapid degradation of MDM2. This interaction is mediated by the E1-beta-encoded N-terminal domain of ARF and a C-terminal region of MDM2. ARF-promoted MDM2 degradation is associated with MDM2 modification and concurrent p53 stabilization and accumulation. The p19(Arf) tumor suppressor inhibits production of ribosomal RNA, retarding processing of 47/45S and 32S precursors. These effects correlate with but do not strictly depend upon inhibition of rRNA biosynthesis or cell cycle arrest, are not mimicked by p53, and require neither p53 nor Mdm2. Arf mutants lacking conserved amino acid residues 2-14 do not block rRNA synthesis and processing or inhibit cell proliferation. Evolution may have linked a primordial nucleolar Arf function to Mdm2 and p53, creating a more efficient checkpoint-signaling pathway for coordinating ribosomal biogenesis and cell cycle progression.
